Organism: Homo sapiens
Source: ChEA3 tissue library, adipose
Content: genes co-expressed with the factor in samples of this tissue

Co-expressed genes (300):
TMX3, GOPC, MAP3K7, ZNF146, ETAA1, RECQL, GORAB, NUDT21, RLIG1, PGBD1, IFT80, EXTL2, IFT57, TRAM1, UBE2J1, BBS7, SMARCAD1, SPCS3, CBX3, HMGN1, PRRC1, PIGK, TWF1, POLR2M, EFCAB7,
ARL13B, NKAPD1, FKTN, C18orf54, AADAT, SNRNP48, BIVM, ARMCX5, HMGN4, UBTD2, EXOSC9, AP1AR, PI4K2B, GLT8D1, B3GALNT1, ELMOD2, RSL24D1, RPAP3, ANKRA2, ZBTB6, ATL1, NPM1, BIRC2, ADSS2, PRPF40A,
DSCC1, PRTFDC1, CHIC1, HSF2, TMED7, SRP72, RMI1, ARFGAP3, POGLUT3, ZNF214, ALKBH8, CLIC4, CROT, ARMCX1, FIGNL1, TIPRL, TCEAL8, ZNF230, COMMD8, MSANTD4, ZDHHC20, SLC35B3, BMI1, CAPZA1, JRKL,
EID1, UFM1, TRIQK, C10orf88, PPP4R1, ZCCHC10, LMAN1, LRRC40, COMMD2, NCBP2, DPY19L3, KCTD9, FZD6, RCBTB1, TMEM267, CMTR2, SMIM15, MAP4K5, RBM7, ADD3, BBS12, RAB8B, GSKIP, GNG12, ZNF572,
TMEM263, DPY19L4, CCT6A, ACTR2, MZT1, OTUD6B, FAR1, VTA1, LRCH2, COIL, TXNDC15, DENR, SPIN1, ZBTB26, EIF2A, RWDD4, XRCC5, UFL1, TCEA1, ZBTB2, ARL1, ZBTB1, KDELR2, MYNN, JKAMP,
DHX40, STT3B, METTL18, ZNF112, PLRG1, ARMCX3, TMA16, IGLV5-52, CGGBP1, KRR1, DCAF17, USP1, TBK1, XRCC4, ZNF354C, KITLG, SASS6, SET, TWSG1, SPTLC1, DEK, XPO1, SOCS6, STX2, ZWILCH,
SELENOF, SLC30A9, OAT, ZDHHC13, TRMT11, FAM3C, TMEM14A, IER3IP1, NUCB2, MBLAC2, ZNF12, NUP54, SPIN3, CDC27, SGTB, THAP1, HNRNPA1, VCPKMT, TMED2, TAF7, SF3A3, ZMPSTE24, ANKRD49, COPB1, RBM45,
C8orf48, APH1B, ZNF501, SERBP1, PCNP, ASB7, RAB3GAP1, ITGAV, ACTL6A, TMED10, NEDD1, ACYP1, RPL7, EIF3M, NUDT12, BZW1, YWHAQ, CASP3, EEF1G, HSPA13, G2E3, NIPAL2, CNIH1, G3BP2, SNX6,
PAQR3, ATG4C, ORMDL1, RYK, TSN, ZNF92, PGM2, ATP11C, ZNF287, TCEAL1, CLDN12, MTPN, MIS12, RP11-686D22.7, MAN2A1, TSPYL4, CCDC112, IFT74, PCID2, LAMTOR3, CBX3P2, UTP23, ZBTB33, TOMM20, LAMP2,
GDI2, RPE, BDH2, ZNF770, SMIM14, ZFP1, MGME1, PHTF2, TMEM123, SLC71A2, ZNF730, LIG4, YAE1, CCDC77, BORA, DESI2, FAM218A, BCLAF1, NFE2L2, TMEM181, SNX14, WDFY1, POLR3G, FKBP7, ZMYM1,
ZDHHC6, NOC3L, RPL6, RAD54B, SLC26A2, RADX, KLHL9, TTC8, UBXN4, ZNF597, IL17RB, DDX20, SEPTIN7, EFR3A, PRKAA1, BTBD1, PDP1, EDEM3, HSP90B1, ABHD13, ADAM9, FASTKD3, FANCF, HDAC2, BBS4,
AGPAT5, NRAS, GOLM1, B3GLCT, CEBPZ, C4orf46, ABRAXAS2, HTR7P1, ENOPH1, RP11-724O16.1, BRCC3, TDP2, DYNLT3, UBLCP1, KATNA1, TLCD5, MAGT1, RP2, CCDC89, RNF170, PSMD5, UBE2Q2, GTF3C4, RARS1, ZBED8

Transcription factor: ZNF300 (zinc finger protein 300)
